Organism: Mus musculus
Source: Enrichr library MGI Mammalian Phenotype 2017
Set type: genes associated with a phenotype

Genes (31):
- Apex1 (apurinic/apyrimidinic endonuclease 1)
- B3gnt6 (UDP-GlcNAc:betaGal beta-1,3-N-acetylglucosaminyltransferase 6)
- Brca2 (breast cancer 2, early onset)
- Cbx7 (chromobox 7)
- Cdkn1a (cyclin dependent kinase inhibitor 1A)
- Cdkn2a (cyclin dependent kinase inhibitor 2A)
- Errfi1 (ERBB receptor feedback inhibitor 1)
- Fancd2 (Fanconi anemia, complementation group D2)
- Hic1 (hypermethylated in cancer 1)
- Htatip2 (HIV-1 Tat interactive protein 2)
- Kras (Kras proto-oncogene, GTPase)
- Lzts1 (leucine zipper, putative tumor suppressor 1)
- Men1 (multiple endocrine neoplasia 1)
- Met (met proto-oncogene, receptor tyrosine kinase)
- Mlh1 (mutL homolog 1)
- Nf2 (neurofibromin 2)
- Pinx1 (PIN2/TERF1 interacting, telomerase inhibitor 1)
- Pms2 (PMS1 homolog2, mismatch repair system component)
- Prdx1 (peroxiredoxin 1)
- Pten (phosphatase and tensin homolog)
- Raph1 (Ras association (RalGDS/AF-6) and pleckstrin homology domains 1)
- Robo1 (roundabout guidance receptor 1)
- Sptbn1 (spectrin beta, non-erythrocytic 1)
- Ssbp2 (single-stranded DNA binding protein 2)
- Stag1 (STAG1 cohesin complex component)
- Tes (testin LIM domain protein)
- Tff1 (trefoil factor 1)
- Tlr2 (toll-like receptor 2)
- Tnk1 (tyrosine kinase, non-receptor, 1)
- Trim37 (tripartite motif-containing 37)
- Trp73 (transformation related protein 73)

Set: MP:0002038 increased carcinoma incidence
